Organism: Schizosaccharomyces pombe
Source: PomBase single-locus phenotype annotations

Genes whose perturbation gives this phenotype (6):
- pof3 (F-box protein Pof3): pof3-L148R (amino_acid_mutation, Not assayed or wild type, reporter gene assay) PMID:32355220
- mus81 (Holliday junction resolvase subunit Mus81): mus81delta (deletion, reporter gene assay) PMID:27697832
- pol1 (DNA-directed DNA polymerase alpha catalytic subunit POL1): pol1-R961K (amino_acid_mutation, Not assayed or wild type, reporter gene assay) PMID:32355220
- spb70 (DNA-directed DNA polymerase alpha subunit Spb70): spb70-G529D (amino_acid_mutation, Not assayed or wild type, reporter gene assay) PMID:32355220
- cdc20 (DNA polymerase epsilon catalytic subunit Cdc20): cdc20-M10 (unknown, Not assayed or wild type, reporter gene assay) PMID:32355220
- swi1 (replication fork protection complex subunit Swi1): swi1delta (deletion, reporter gene assay) PMID:32355220

Phenotype: increased gene conversion during vegetative growth
A DNA recombination phenotype observed in the vegetative growth phase of the life cycle in which gene conversion occurs to a greater extent than normal.
Identifier: FYPO:0005788
Parent terms: is a abnormal DNA recombination during vegetative growth
